Organism: Homo sapiens
Source: Enrichr library BioPlex 2017
Set type: proteins that physically interact with the named protein or belong to its complex
Resource: http://bioplex.hms.harvard.edu/

Genes (18):
DCTN2 MIS18A CA10 RPS19BP1 ACTR1B DCTN1 DEFB127 INAVA UQCRH THAP1 RIC8A GPS2 ACTBL2 CAPZA2 DCTN6 CSPP1 KLHL2 PDGFD

Gene set: DCTN3
